# rhabdomere

Organism: Drosophila melanogaster
Source: FlyBase phenotype annotations (phenotypic class, or the anatomical structure affected)

The rod-like component of a photoreceptor cell of an ommatidium.

Genes whose perturbation gives this phenotype (180):
- bif: bif<R38> PMID:11748137; bif<R47> PMID:16280124; bif<R47> PMID:11238949
- E(gl)2F: E(gl)2F<SC1> PMID:8846898
- sev: sev<S11.Tag:MYC> PMID:2004416; sev<14> PMID:22355117
- sv: sv<spa-pol> PMID:9284046
- CDase: CDase<1> PMID:18184565
- nofK: nofK<B6> (adult stage)
- E(gl)2D: E(gl)2D<SC1> PMID:8846898
- cno: cno<hs.PM> PMID:10639730; cno<mis1> PMID:9226438; cno<mis1> PMID:10639730
- aln: aln<1> (adult stage, light conditional) PMID:37217484
- rumi: rumi<Δ26> PMID:25412384
- yata: yata<KE2.1> PMID:19209226
- PIG-V: PIG-V<f05618> (somatic clone) PMID:23250212; PIG-V<A276V> (progressive) PMID:22575127
- Pph13: Pph13<hazy> PMID:12900454
- E(gl)2C (Enhancer of glass 2C): E(gl)2C<SC1> PMID:8846898
- Rip11: Rip11<KG02485> (somatic clone) PMID:17517962; Rip11<KG02485> PMID:17517962; Rip11<KG02485> (ectopic, somatic clone) PMID:17517962
- Tsc1: Tsc1<Q600X> (somatic clone) PMID:11348592; Tsc1<29> PMID:19720874; Tsc1<29> (cell autonomous, somatic clone) PMID:11390358; 1 more
- amos (absent MD neurons and olfactory sensilla): amos<Roi-1> (somatic clone) PMID:11861566; amos<Roi-1> PMID:2511049
- sicily: sicily<E> (progressive, somatic clone) PMID:23509070
- lilli: lilli<s35> (somatic clone) PMID:9475739; lilli<unspecified> (somatic clone) PMID:9475739
- ee: ee<1> PMID:1591997
- Ppt1: Ppt1<S77F> (adult stage, decreased number, light conditional) PMID:20702701
- cnk: cnk<sag13L> (somatic clone) PMID:10906455; cnk<sag32-3> (somatic clone) PMID:10906455
- Cds: Cds<1> PMID:17151285; Cds<1> PMID:19349583
- nofL (no object fixation L): nofL<B7> (adult stage)
- Gug: Gug<unspecified> (somatic clone) PMID:11792320
- TSG101: TSG101<2> (somatic clone) PMID:16256744
- spi: spi<SCP1> PMID:7833285; spi<SCP2> PMID:7833285
- ninaE: ninaE<17> PMID:11110667; ninaE<9> PMID:8575336; ninaE<G195S> PMID:7708777; 28 more
- Madm: Madm<3Y2> (cell autonomous, somatic clone) PMID:20149264; Madm<3G5> (cell autonomous, somatic clone) PMID:20149264; Madm<2U3> (cell autonomous, somatic clone) PMID:20149264; 1 more
- sdt: sdt<XP> (somatic clone) PMID:17603117; sdt<XP> (somatic clone) PMID:12900452; sdt<7D> (somatic clone) PMID:17603117
- ssh: ssh<26-1> (somatic clone) PMID:18423434
- bun: bun<A-149B> (somatic clone) PMID:18226226; bun<200B> (somatic clone) PMID:18226226; bun<A-Q922X> (somatic clone) PMID:18226226
- Gba1b: Gba1b<KO> PMID:27852774
- Lnk: Lnk<4Q3> (somatic clone) PMID:19680438
- Mppe: Mppe<e02905> (conditional) PMID:21804530
- ort: ort<4> PMID:2528612; ort<5> PMID:2528612; ort<1> PMID:2538432
- Kr: Kr<If-1> PMID:1634999
- Src42A: Src42A<KR.hs.2sev> PMID:8682295
- shi: shi<1> PMID:19349583; shi<1> (heat sensitive) PMID:21486953
- Atg7: Atg7<d77> PMID:19720874
- Dredd: Dredd<B118> (conditional) PMID:22328149
- sl: sl<9> (adult stage, somatic clone) PMID:22132213
- rdgH: rdgH<2-4388> (progressive)
- inaE: inaE<xl15> (somatic clone) PMID:18579079; inaE<xl29> (somatic clone) PMID:18579079; inaE<xl18> (somatic clone) PMID:18579079
- gl: gl<60j> (adult stage) PMID:27105580; gl<none> PMID:2500507; gl<3> (adult stage) PMID:27105580
- PIP82: PIP82<1bpΔ> PMID:32579558
- Delta: Delta<sev.PS> PMID:8756291; Delta<TM.sev> PMID:8756291; Delta<X> PMID:8846898; 2 more
- Arr1: Arr1<1> PMID:16213818
- Syx5: Syx5<EP2313> PMID:25670863
- SCAR: SCAR<Δ37> (adult stage, somatic clone) PMID:21884694
- kibra: kibra<4> (somatic clone - tissue specific) PMID:34097697
- gig: gig<109> PMID:7965385
- Cdc42: Cdc42<GMR.PN> PMID:9808621
- Chchd2: Chchd2<8-8> (adult stage) PMID:31907391
- Akt: Akt<1> (somatic clone) PMID:10587646
- cpb: cpb<M143> (somatic clone) PMID:18423434
- mt:CoI: mt:CoI<R301S> PMID:18653897
- ninaB: ninaB<3> PMID:19889630
- norpA (no receptor potential A): norpA<P24>; norpA<P24> PMID:12554647; norpA<P24> PMID:22855823; 7 more
- nero: nero<1> (somatic clone) PMID:19546244
- rtp: rtp<1> PMID:20739554
- Sec22: Sec22<ERM1> (somatic clone) PMID:25670863
- SdhA: SdhA<1110> (somatic clone) PMID:18599508
- car: car<1> PMID:22426392; car<Δ146> (cell autonomous, somatic clone) PMID:19158398
- heca: heca<43> PMID:25210733; heca<BG00237> (somatic clone) PMID:21215264
- msi: msi<1> PMID:10495274
- Sec61beta: Sec61β<14448> (somatic clone) PMID:10564656
- Past1: Past1<110-1> (P-stage) PMID:28060904
- Pdh: Pdh<1> PMID:20045325
- Rab7: Rab7<Gal4-KO> (progressive, somatic clone) PMID:24327558; Rab7<Gal4-KO> PMID:24327558
- rl: rl<1> PMID:12835387
- Galphaq: Gαq<1> PMID:15014127; Gαq<1> PMID:12554647; Gαq<V303D> (adult stage) PMID:29158337
- Slik: Slik<1> (somatic clone) PMID:15371338
- RasGAP1: RasGAP1<mip-w+> PMID:1610563
- oc: oc<uvi> PMID:20732315; oc<uvi> PMID:8575625; oc<uvi> PMID:22113834
- PIG-U: PIG-U<KG05791> (somatic clone) PMID:23250212; PIG-U<DG14109> (somatic clone) PMID:23250212
- hry (hairy): hry<41> PMID:1811940; hry<SCG1> (somatic clone) PMID:8846898
- Ser: Ser<TM.sev.Tag:VSV-G> PMID:8756291; Ser<sev.Tag:VSV-G> PMID:8756291
- Opl: Opl<SC1> PMID:8846898
- InR: InR<339> (somatic clone) PMID:19376106
- Pcyt1: Pcyt1<179> (larval stage, somatic clone) PMID:14536058
- Jra: Jra<Asp.hs.sev> PMID:8521492
- ttk (tramtrack): ttk<rM730> (somatic clone) PMID:10224262; ttk<1e11> (somatic clone) PMID:10224262
- WASp: WASp<3> (somatic clone) PMID:14744998
- rdgE: rdgE<1> PMID:8878679
- rdgA: rdgA<1> PMID:16513351; rdgA<unspecified> PMID:17132048; rdgA<1> PMID:15755798; 3 more
- tadr: tadr<1> PMID:19074021
- lncRNA:Hsromega: lncRNA:Hsrω<05241> PMID:17114940
- PIG-C: PIG-C<f05249> (somatic clone) PMID:23250212
- Khc: Khc<20> (somatic clone) PMID:10749933; Khc<27> (somatic clone) PMID:10749933
- EndoA: EndoA<Δ4> (adult stage, somatic clone, conditional) PMID:27720484
- Rho1: Rho1<GMR.PH> PMID:7835340
- msk: msk<5> (somatic clone) PMID:17110483
- bib: bib<1> (somatic clone, increased number) PMID:11267869
- Pect: Pect<38K> (adult stage, progressive, somatic clone) PMID:30737130; Pect<LL06325> (adult stage, progressive, somatic clone) PMID:30737130; Pect<omb362> (adult stage, progressive, somatic clone) PMID:30737130; 1 more
- BRWD3: BRWD3<PX3> PMID:16904300
- unk: unk<ex24> (somatic clone) PMID:25210733
- rdgC: rdgC<306> (adult stage) PMID:33666175; rdgC<unspecified> PMID:11754840; rdgC<I12E> PMID:11754840
- crb: crb<11A22> PMID:28515229; crb<11A22> (somatic clone - tissue specific) PMID:34097697; crb<11A22> (somatic clone) PMID:21215264; 6 more
- SS3-6: SS3-6<unspecified> (somatic clone) PMID:9475739
- E(gl)3B: E(gl)3B<SCG1> PMID:8846898
- cm: cm<1> PMID:24781186; cm<1> PMID:10589826
- Myb: Myb<ΔC.GMR> PMID:11847115
- Moe: Moe<PL54> (somatic clone) PMID:14724125; Moe<PL54> (apical, somatic clone) PMID:14724125
- aos: aos<p2> PMID:1286772; aos<A254Δ15> PMID:1628618; aos<A254Δ15> PMID:7893601; 5 more
- Trpml (Transient receptor potential cation channel, mucolipin): Trpml<1> PMID:19041749
- Vha68-1: Vha68-1<1> (adult stage, somatic clone) PMID:29742016
- Acsl: Acsl<KO> (somatic clone, conditional) PMID:24553921
- laza (lazaro): laza<22> PMID:16476663
- usp: usp<3> (somatic clone) PMID:1330482
- Crag: Crag<C> (progressive, somatic clone, conditional) PMID:23226104
- chp: chp<1> PMID:2143163; chp<2> PMID:22575127; chp<unspecified> PMID:9796815; 4 more
- neur: neur<11> (cell autonomous, somatic clone) PMID:11344304; neur<A101> (somatic clone) PMID:11344304
- Src64B: Src64B<KR.hs.2sev> (heat sensitive) PMID:8378088
- Cpn (Calphotin): Cpn<115> (P-stage) PMID:7828824; Cpn<107> (P-stage) PMID:7828824; Cpn<51> (P-stage) PMID:7828824; 2 more
- Arpc1: Arpc1<Q25sd> (adult stage, somatic clone) PMID:21884694
- mys: mys<11> (somatic clone) PMID:2340808; mys<8> PMID:7556924
- Myt1 (Myt1): Myt1<GMR.PP> PMID:12072468
- w (white): w<1118> PMID:29354028
- PIG-S: PIG-S<LL04474> (somatic clone) PMID:23250212
- Pten: Pten<3> (cell autonomous, somatic clone) PMID:10617573; Pten<1> (cell autonomous, somatic clone) PMID:10617573; Pten<1> (somatic clone) PMID:16431366
- Arr2: Arr2<5> PMID:15014127; Arr2<5> PMID:19074021; Arr2<3> PMID:12637747; 1 more
- Pkc53E: Pkc53E<Δ28> (adult stage, decreased number) PMID:37201584
- Kap-alpha3: Kap-α3<D93> (somatic clone) PMID:14704178
- Cyfip: Cyfip<85.1> (adult stage, somatic clone) PMID:21884694
- EndoB: EndoB<4> (adult stage, decreased number) PMID:34933093
- Vang: Vang<stbm-6> PMID:9463361
- aop (anterior open): aop<yan-XE18> PMID:9383057
- Lam: Lam<Ari3> PMID:14617811
- Rab11: Rab11<mo> PMID:19473727; Rab11<EP3017> (somatic clone) PMID:15728675
- rho-7: rho-7<pΔ1> PMID:16713954
- lqfR: lqfR<Δ117> (somatic clone) PMID:19376106
- ors: ors<AB69>
- Vha100-1: Vha100-1<4> (conditional) PMID:20513768
- Npc1a: Npc1a<1> (adult stage) PMID:18579730
- mbt: mbt<P3> PMID:17097274; mbt<P1> PMID:12490550; mbt<P1> PMID:17097274
- ninaC: ninaC<2> PMID:1569127; ninaC<5> PMID:10867820; ninaC<5> PMID:8575336; 3 more
- scu: scu<3127> (somatic clone) PMID:9585418
- EMC3: EMC3<Δ4> PMID:25715730
- eys: eys<1> (P-stage) PMID:25645690; eys<1> PMID:17036004; eys<1> PMID:22960282; 2 more
- prom: prom<04012b> PMID:11782408; prom<1> PMID:17036004; prom<1> PMID:22960282; 3 more
- Calx: Calx<A> PMID:15694324; Calx<B> PMID:16301334
- didum: didum<KG04384> (ectopic) PMID:17517962; didum<Q1052st> (ectopic, somatic clone) PMID:17517962; didum<Q1052st> (somatic clone) PMID:17517962
- Vps26: Vps26<C> (progressive) PMID:24781186; Vps26<B> (progressive) PMID:24781186
- rdgI: rdgI<2-4316>
- Su(H): Su(H)<EnR.hs.2sev> PMID:11463374
- mir-210: mir-210<Δ130> (adult stage, decreased number) PMID:32913227; mir-210<Δ130> (pupal stage) PMID:32913227
- jumu: jumu<D631> PMID:10940625
- cpy: cpy<SM3> PMID:1634999
- nofI: nofI<B3> (adult stage)
- Pas (Partial sevenless): Pas<SC1> PMID:8846898
- rdgB: rdgB<9> PMID:15883198; rdgB<2> PMID:9221785; rdgB<2> PMID:9334340; 4 more
- lin-52: lin-52<93> (adult stage, somatic clone) PMID:22688510
- Arpc2: Arpc2<KG04658> (somatic clone) PMID:18423434
- Rme-8: Rme-8<A9> (somatic clone) PMID:15051737
- Tbp: Tbp<UAS.cHa> PMID:25104854
- Nmnat: Nmnat<2> (somatic clone) PMID:17132048
- fur: fur<1> PMID:1653316; fur<b40> PMID:1653316
- elav: elav<19> PMID:3935768
- Itpr: Itpr<90B.0> (somatic clone) PMID:10833300
- bs: bs<k07909> (somatic clone) PMID:21215264
- Lrrk: Lrrk<e03680> (adult stage, conditional) PMID:27720484
- E2f1: E2f1<rM729> PMID:8670871; E2f1<07172> PMID:8670871
- scrib: scrib<5> (somatic clone) PMID:19563796
- E(gl)3C: E(gl)3C<SCG1> PMID:8846898
- klar: klar<marb-BX3> PMID:10556085; klar<marb-BP> PMID:10556085; klar<1> PMID:9491895; 2 more
- Cerk: Cerk<1> PMID:19892737; Cerk<1>
- YME1L: YME1L<del> (progressive) PMID:26160069
- Amph: Amph<26> PMID:11748137
- GAA1: GAA1<EY06905> (somatic clone) PMID:23250212
- DCTN1-p150: DCTN1-p150<t.hs> PMID:9108366; DCTN1-p150<Gl-1> PMID:19948010; DCTN1-p150<Gl-1> PMID:9108366
- P5CS: P5cs<67> (adult stage, decreased number) PMID:32770108
- rdhB: rdhB<1> PMID:22399771
- fry: fry<unspecified> (somatic clone) PMID:9475739; fry<s308> (somatic clone) PMID:9475739
- msn: msn<172> (somatic clone) PMID:10469646; msn<102> (somatic clone) PMID:10469646; msn<102> PMID:9047354; 2 more
- Rap1: Rap1<V12.hs2sev> (increased number) PMID:22355117
- tsr: tsr<k05633> (somatic clone) PMID:16143599
- peb: peb<1> PMID:11959832; peb<unspecified> (somatic clone) PMID:11959832
- Raf: Raf<12> PMID:16763554
- trp: trp<9> PMID:12554647; trp<9> PMID:16301334; trp<idl-B-1> (conditional) PMID:20404479; 8 more

Further genes annotated to more specific terms (53):
- EMC6 (ER membrane protein complex subunit 6)
- Rab18 (Rab18)
- yrt (yurt)
- ktub (king tubby)
- Echs1 (Enoyl-CoA hydratase, short chain 1)
- Lrpprc2 (Leucine-rich pentatricopeptide repeat containing 2)
- ifc (infertile crescent)
- ValRS (Valyl-tRNA synthetase)
- chn (charlatan)
- Tom40 (Translocase of outer membrane 40)
- Rab30 (Rab30)
- Rab27 (Rab27)
- roh (reduction of Rh1)
- Rab32 (Rab32)
- Wnk (Wnk kinase)
- ttm50 (tiny tim 50)
- porin (porin)
- mbl (muscleblind)
- Rab40 (Rab40)
- Scox (Synthesis of cytochrome c oxidase)
- wcy (wacky)
- Esyt2 (Extended synaptotagmin-like protein 2)
- tutl (turtle)
- pcs (parcas)
- ari-1 (ariadne 1)
- Cnx99A (Calnexin 99A)
- wts (warts)
- Ubqn (Ubiquilin)
- Xport-A (exit protein of rhodopsin and TRP A)
- Blimp-1 (Blimp-1)
- Culd (CUB and LDLa domain)
- Rab4 (Rab4)
- Rab19 (Rab19)
- fh (frataxin)
- Hibch (3-hydroxyisobutyryl-CoA hydrolase)
- Atg8a (Autophagy-related 8a)
- Rab23 (Rab23)
- Rab21 (Rab21)
- dup (double parked)
- Su(rdgB)116 (Su(rdgB)116)
- ninaG (ninaG)
- ben (bendless)
- Synd (Syndapin)
- Abl (Abl tyrosine kinase)
- DCTN2-p50 (Dynactin 2, p50 subunit)
- dve (defective proventriculus)
- Lis-1 (Lissencephaly-1)
- Rab6 (Rab6)
- Tps1 (Trehalose-6-phosphate synthase 1)
- rdgB::Rnor\Pitpna
- Miga (Mitoguardin)
- Rab26 (Rab26)
- EMC5 (ER membrane protein complex subunit 5)

Identifier: FBbt:00004212
Parent terms: is a cell component; part of peripheral nervous system; part of rhabdomeric photoreceptor cell
Child terms with annotated genes: ocellus rhabdomere (4); rhabdomere of eye photoreceptor cell (78)
